GO term: sarcoglycan complex
Species: Xenopus laevis
Database: Gene Ontology annotations
Description: A protein complex formed of four sarcoglycans plus sarcospan; there are six known sarcoglycans: alpha-, beta-, gamma-, delta-, epsilon- and zeta-sarcoglycan; all are N-glycosylated single-pass transmembrane proteins. The sarcoglycan-sarcospan complex is a subcomplex of the dystrophin glycoprotein complex, and is fixed to the dystrophin axis by a lateral association with the dystroglycan complex.
Identifier: GO:0016012
Synonyms: sarcoglycan-sarcospan complex
Parent terms: is a plasma membrane protein complex; part of dystroglycan complex
Aspect: cellular component
Evidence codes: IEA electronic annotation

Genes annotated directly: part of, IEA (9):
- sgca.L (sarcoglycan alpha L homeolog)
- sgcb.L (sarcoglycan beta L homeolog)
- sgcb.S (sarcoglycan beta S homeolog)
- sgcd.L (sarcoglycan delta L homeolog)
- sgce.S (sarcoglycan epsilon S homeolog)
- sgcg.L (sarcoglycan gamma L homeolog)
- sgcg.S (sarcoglycan gamma S homeolog)
- sgcz.L (sarcoglycan zeta L homeolog)
- sgcz.S (sarcoglycan zeta S homeolog)
